# DH domain binding

Organism: Mus musculus
Source: Gene Ontology annotations
Aspect: molecular function
Evidence codes: IEA electronic annotation; ISO sequence orthology; ISS sequence or structural similarity

Binding to a DH (Dbl homology) domain of a protein. The DH domain contains three structurally conserved regions separated by more variable regions. It is composed of 11 alpha helices that are folded into a flattened, elongated alpha-helix bundle in which two of the three conserved regions, conserved region 1 (CR1) and conserved region 3 (CR3), are exposed near the centre of one surface. CR1 and CR3, together with a part of alpha-6 and the DH/PH (pleckstrin homology) junction site, constitute the Rho GTPase interacting pocket.

Genes annotated directly (1):
- Epha4 (Eph receptor A4): enables, ISS; IEA; ISO

Identifier: GO:0097161
Parent terms: is a protein domain specific binding
